Gene set: osr1
Species: Homo sapiens
Database: Harmonizome dataset GeneRIF Biological Term Annotations
Description: odd-skipped related transciption factor 1.  (NCBI Entrez Gene Database, 130497)
Set type: biological term
Association: gene-biological term associations from literature-supported statements describing functions of genes
Measurement: association by literature curation

Genes (8):
AR, OSR1, OXSR1, PLSCR1, SLC12A1, SLC12A2, STK39, WNK1
